Mesodermal Commitment Pathway
Homo sapiens, miEAA, miRPathDB WikiPathways mature

microRNAs (72):
hsa-let-7a-3p hsa-miR-101-3p hsa-miR-126-3p hsa-miR-128-3p hsa-miR-132-5p hsa-miR-135a-5p hsa-miR-138-5p hsa-miR-141-3p hsa-miR-145-5p hsa-miR-146a-5p hsa-miR-148a-3p hsa-miR-152-3p hsa-miR-153-3p hsa-miR-154-5p hsa-miR-15a-5p hsa-miR-16-1-3p hsa-miR-181a-5p hsa-miR-195-5p hsa-miR-196b-5p hsa-miR-199a-5p hsa-miR-200a-3p hsa-miR-200b-3p hsa-miR-200c-3p hsa-miR-203a-3p hsa-miR-204-5p
hsa-miR-2054 hsa-miR-206 hsa-miR-22-3p hsa-miR-2278 hsa-miR-24-1-5p hsa-miR-27a-3p hsa-miR-323a-3p hsa-miR-330-5p hsa-miR-34a-3p hsa-miR-34a-5p hsa-miR-34c-3p hsa-miR-34c-5p hsa-miR-365a-3p hsa-miR-3660 hsa-miR-374a-5p hsa-miR-424-5p hsa-miR-425-3p hsa-miR-429 hsa-miR-4311 hsa-miR-4450 hsa-miR-449a hsa-miR-4508 hsa-miR-452-5p hsa-miR-4529-3p hsa-miR-4671-3p
hsa-miR-4704-3p hsa-miR-4766-3p hsa-miR-486-5p hsa-miR-494-3p hsa-miR-497-5p hsa-miR-503-5p hsa-miR-5089-3p hsa-miR-548p hsa-miR-5572 hsa-miR-630 hsa-miR-638 hsa-miR-6509-5p hsa-miR-6766-3p hsa-miR-6800-5p hsa-miR-6802-5p hsa-miR-6804-3p hsa-miR-708-5p hsa-miR-7112-3p hsa-miR-7706 hsa-miR-891b hsa-miR-892b hsa-miR-944
